Organism: Homo sapiens
Source: Probes & Drugs

Targets (7):
- MCOLN2 (mucolipin TRP cation channel 2): activator
- CRHR2 (corticotropin releasing hormone receptor 2): biochemical pActivity 5.19
- AMPC: biochemical pActivity 4.05
- MCOLN3 (mucolipin TRP cation channel 3): activator
- MCOLN1 (mucolipin TRP cation channel 1): activator; biochemical pActivity 7.3
- CRHBP (corticotropin releasing hormone binding protein): biochemical pActivity 5.19
- FTL (ferritin light chain): biochemical pActivity 4.25

Compound: ML-SA1
